Relations of Homo sapiens CSTF3 in MSigDB transcription factor motif sets, through Pathway Commons

CSTF3 has its expression controlled by ATF2; CREB1; E4F1; EGR2; ELK1; IRF1; JUN; POU3F1; SP1.